Transcription factor: NR1D2 (nuclear receptor subfamily 1 group D member 2)
Species: Homo sapiens
Database: ChEA3 tissue library, lung
Content: genes co-expressed with the factor in samples of this tissue

Co-expressed genes (300):
PIK3CA, SLC71A1, ZC3H7A, HBP1, AC125232.1, MSL2, HECA, GNA13, UBQLN2, RAB8B, ITPKB, ZBTB2, RP11-640N20.1, DUSP10, CCSER2, RP11-815I22.1, AC068724.1, FOXO1, RASGRP1, FAM107B, RPL23AP90, AC144838.2, PIK3R1, BRD1, PPM1B,
SSU72P1, RP3-466I7.1, RORA, RP1-161C16.1, AC010894.4, GPBP1, LRRC8C, PHF1, NUTF2P8, CRKL, PLCL2, AP003385.2, SMAP2, AHCYP5, PIM2, DDX24, RP11-263C16.2, PPP1R16B, CERK, AC007395.4, SIK3, FBXL3, CCDC117, CYLD, HLA-T,
AC079807.3, RP11-101K23.1, TRBJ1-2, RPL5P6, ATP11B, IP6K1, CNOT8, CREBRF, KLF11, CTD-2158P22.4, RP11-61L23.2, RNF38, PIK3IP1, CTBP2P6, PRMT9, PTGER4, PABPC1P10, STAT5B, CSGALNACT2, TNKS2, PUM1, RPS3AP4, PRPF38AP2, AGTPBP1, GTPBP1,
SCB-64M4.1, JAK1, DUSP8P5, FBXL14, SESN1, KLHL21, ZNF654, G3BP2, FYN, MAP3K3, PPTC7, RP11-887P2.3, RAB9A, RPL17P25, SGPP1, RP11-419N10.5, BCL2L11, SIAH2, AC069282.6, PPP1R3D, PNRC1, TSC22D3, KLHL24, ALKBH5, RAF1,
TIMM9P2, CYTH1, UHRF2, RLF, UBC, CTBP2P4, NFKB1, MOAP1, CEP120, TIFA, MAP3K4, MGAT4A, SUMO2P3, ZFP36L2, SMAD7, ZBTB1, PIM3, MXI1, NIBAN1, FOXJ2, TNFRSF1B, KLHL11, BTG1, PIGY, ZNRF2,
FEM1C, IL12RB2, SOS2, TBC1D3JP, POMGNT2, RP11-766H1.1, RP1-249H1.3, JMY, RP11-170N16.1, PDE4A, BRAF, CYTIP, HNRNPCP7, RSBN1, ST13P21, SERINC1, ERN1, FBXO34, STAT5A, TOPORS, TXNIP, DDX50P2, CDC42SE2, TRAPPC10, PRDM1,
SEPTIN7P8, TGFBR3, PRKCH, CDKN1B, PPP4R3A, SEC24B, MAP3K2, HDAC5, HMGB1P19, NSMCE3, RASSF5, ZC3HAV1, CDR2, FBXW11, GFI1, SYTL3, KMT2E, PPP3CC, P4HA1, IL18R1, CTLA4, PBX4, ZFP1, ELF1, MEX3C,
NCOA1, CNNM3, HIPK1, UBE2D3, PJA2, ZNF807P, SAP30, TP53BP2, SMARCA2, MAP3K5, AC009022.1, ARID5A, EFCAB14, TRGV5P, TNFAIP3, CCDC93, NPM1P17, UBA52P5, RUNX3, TXNDC11, BACH1, LCP1, TERF2IP, MTMR6, NRF1,
LSP1P3, ZHX2, TSPYL2, XPOTP1, TMEM183A, IKZF1, NR3C1, WTAP, CD28, USP12, SMAD4, SPTY2D1, FEM1B, DUSP2, CREM, RP11-232L2.1, CHST7, MDFIC, BLTP3B, RPL5P25, ELL, TMEM248, DUSP8, PLCD1, RC3H2,
R3HCC1L, RPL21P13, MYLIP, DYM, RBBP4P4, CSNK1G3, ATF2, ORAI1, MTMR3, CH507-236L23.2, CH507-338C24.2, RP11-16E18.1, ADORA2A, BTN2A2, PELI1, WARS1P1, OPTN, ARL4C, PLEKHO2, DNAJB9, TOX4P1, ZBTB21, RHBDD2, WDFY1, RP11-61N20.3,
PTK2B, SARAF, WAC, IL7R, WDR82, RNF10, STK17A, CSDE1, RELB, TRIM23, SNX9, PPP4R2, TMEM167B, GYPC, PRDM4, MAP3K1, SLC2A3, FBXO33, HLA-B, INSIG1, P2RY10, TBX21, CCR6, FAM53B, PITPNC1,
MAPK1, NEK7, KCNA3, TRBV25-1, CCNG2, ZNF671, BACH2, IKZF5, DEDD2, CTC-308K20.4, DNAJB1, HABP4, ASB7, MORC3, CBFB, LATS1, CCT7P1, PER1, ABHD17A, RPL18AP3, PLEKHF2, ARK2N, TRAJ49, STT3B, KLHL28
